Organism: Homo sapiens
Source: Harmonizome dataset GO Biological Process Annotations 2023
Set type: biological process
Association: gene-biological process associations from curated gene annotations
Measurement: association by literature curation

Genes (10):
RB1CC1, PIK3R4, PEX5, ACBD5, SQSTM1, PJVK, PEX2, PIK3C3, ATM, USP30

Set: autophagy of peroxisome
The process in which peroxisomes are delivered to the vacuole and degraded in response to changing nutrient conditions. (Gene Ontology, GO_0030242)
Link: http://amigo.geneontology.org/amigo/term/GO_0030242
